# Pancreatitis

Organism: Homo sapiens
Source: PanelApp Australia gene panels (green: diagnostic grade; amber: borderline; red: low evidence)

This panel was developed and is maintained by VCGS and contains genes associated with hereditary pancreatitis. The aetiology of recurrent acute and chronic pancreatitis is often multifactorial, and common variants in several genes have been implicated in susceptibility. This panel has been compared against the Genomics England PanelApp 'Pancreatitis' panel, with all differences resolved and reciprocal feedback provided to Genomics England.

Genes on the panel (9):
- CFTR (CF transmembrane conductance regulator): green, (biallelic; Cystic fibrosis)
- CASR (calcium sensing receptor): amber, (other; Susceptibility to pancreatitis) PMID:16497624 PMID:26166472
- CLDN2 (claudin 2): red, (other; Susceptibility to pancreatitis) PMID:29884332 PMID:31163246
- PRSS1 (serine protease 1): green, (monoallelic; Pancreatitis, hereditary, MIM# 167800) PMID:8841182 PMID:10204851
- CELA3B (chymotrypsin like elastase 3B): amber, (monoallelic; Chronic pancreatitis) PMID:31369399 PMID:33565216
- CTRC (chymotrypsin C): amber, (other; {Pancreatitis, chronic, susceptibility to}, MIM#167800) PMID:18059268 PMID:18172691
- CPA1 (carboxypeptidase A1): green, (monoallelic; Hereditary pancreatitis, MONDO:0008185, CPA1-related) PMID:23955596 PMID:28497564
- TRPV6 (transient receptor potential cation channel subfamily V member 6): green, (monoallelic; Early onset chronic pancreatitis susceptibility) PMID:32383311 PMID:31930989
- SPINK1 (serine peptidase inhibitor Kazal type 1): green, (both monoallelic and biallelic; Tropical calcific pancreatitis, MIM# 608189; Pancreatitis, hereditary, MIM# 167800) PMID:10835640 PMID:11355022

Parent terms: is a Gastroenterological disorders
